Phenotype: increased epididymal fat pad weight
Species: Mus musculus
Database: Mouse Genome Informatics, Mammalian Phenotype annotations of single-gene genotypes
Description: greater than average weight of the encapsulated adipose tissue associated with the epididymis
Identifier: MP:0009288
Synonyms: increased epididymal fat depot weight; increased periepididymal fat pad weight
Parent terms: is a abnormal epididymal fat pad weight

Genes whose perturbation gives this phenotype (32):
- Hdc (histidine decarboxylase): Hdc<tm1Nagy>/Hdc<tm1Nagy> PMID:12960041
- Atp5if1 (ATP synthase inhibitory factor subunit 1): Atp5if1<em1Jpy>/Atp5if1<em1Jpy> PMID:34221868
- Pik3c2g (phosphatidylinositol-4-phosphate 3-kinase catalytic subunit type 2 gamma): Pik3c2g<tm1Ehi>/Pik3c2g<tm1Ehi> PMID:26100075
- Ncor2 (nuclear receptor co-repressor 2): Ncor2<tm1Rev>/Ncor2<tm1Rev> PMID:19066220
- Esr1 (estrogen receptor 1 (alpha)): Esr1<tm1Ksk>/Esr1<tm1Ksk> PMID:11070086
- Tbc1d4 (TBC1 domain family, member 4): Tbc1d4<tm1Lex>/Tbc1d4<tm1Lex> PMID:23011063
- Prlh (prolactin releasing hormone): Prlh<tm2Smln>/Prlh<tm2Smln> PMID:25176149
- Npffr2 (neuropeptide FF receptor 2): Npffr2<tm1.1Hhzg>/Npffr2<tm1.1Hhzg> PMID:30413707
- Wdr13 (WD repeat domain 13): Wdr13<tm1Kuma>/Y PMID:22715406
- Kmt2b (lysine (K)-specific methyltransferase 2B): Kmt2b<tm1Afst>/Kmt2b<+> PMID:23826075
- Osmr (oncostatin M receptor): Osmr<tm1Mtan>/Osmr<tm1Mtan> PMID:24695736
- Mapk8 (mitogen-activated protein kinase 8): Mapk8<tm1Wag>/Mapk8<tm1Wag> PMID:12447443
- Thra (thyroid hormone receptor alpha): Thra<tm1Brnt>/Thra<+> PMID:12869545
- Bbs12 (Bardet-Biedl syndrome 12): Bbs12<tm1.1Vmar>/Bbs12<tm1.1Vmar> PMID:22958920
- Agtrap (angiotensin II, type I receptor-associated protein): Agtrap<tm1Tamk>/Agtrap<tm1Tamk> PMID:23902639
- Fabp2 (fatty acid binding protein 2, intestinal): Fabp2<tm1Mto>/Fabp2<tm1Mto> PMID:11023988
- Kdm3a (lysine (K)-specific demethylase 3A): Kdm3a<tm1.1Jsak>/Kdm3a<tm1.1Jsak> PMID:19624751
- Serpina3c (serine (or cysteine) peptidase inhibitor, clade A, member 3C): Serpina3c<em1Smoc>/Serpina3c<em1Smoc> PMID:35436587
- Htr2c (5-hydroxytryptamine (serotonin) receptor 2C): Htr2c<tm1Jul>/Y PMID:7700379; Htr2c<tm1Jul>/Y PMID:9771748
- Npy1r (neuropeptide Y receptor Y1): Npy1r<tm1Tped>/Npy1r<tm1Tped> PMID:11287097
- Cspg4 (chondroitin sulfate proteoglycan 4): Cspg4<tm1Wbst>/Cspg4<tm1Wbst> PMID:22295099
- Serpina12 (serine (or cysteine) peptidase inhibitor, clade A (alpha-1 antiproteinase, antitrypsin), member 12): Serpina12<tm1Jwada>/Serpina12<tm1Jwada> PMID:22837305; Serpina12<tm1Jwada>/Serpina12<+> PMID:22837305
- Acer1 (alkaline ceramidase 1): Acer1<tm1a(EUCOMM)Wtsi>/Acer1<tm1a(EUCOMM)Wtsi> PMID:27126290
- Gpr61 (G protein-coupled receptor 61): Gpr61<tm1Dgen>/Gpr61<tm1Dgen> PMID:21971119
- Plekhn1 (pleckstrin homology domain containing N1): Plekhn1<tm1.1Hkon>/Plekhn1<tm1.1Hkon> PMID:27616329
- Ank2 (ankyrin 2, brain): Ank2<tm2.1Bnt>/Ank2<tm2.1Bnt> PMID:26168218; Ank2<tm3.1Bnt>/Ank2<tm3.1Bnt> PMID:26168218
- Cyp4x1 (cytochrome P450, family 4, subfamily x, polypeptide 1): Cyp4x1<tm1.1Beld>/Cyp4x1<tm1.1Beld> PMID:29227996
- Tlr5 (toll-like receptor 5): Tlr5<tm1Flv>/Tlr5<tm1Flv> PMID:20203013
- Npy6r (neuropeptide Y receptor Y6): Npy6r<tm1Hhzg>/Npy6r<tm1Hhzg> PMID:24411939
- Prmt7 (protein arginine N-methyltransferase 7): Prmt7<tm1.2Rchd>/Prmt7<tm1.2Rchd> PMID:26854227
- Fhip2b (FHF complex subunit HOOK interacting protein 2B): Fhip2b<em1Wwan>/Fhip2b<em1Wwan> PMID:32289885
- Brd2 (bromodomain containing 2): Brd2<Gt(RRT234)Byg>/Brd2<+> PMID:19883376
